GO term: pyrimidine nucleotide-sugar transmembrane transport
Species: Danio rerio
Database: Gene Ontology annotations
Description: The process in which a pyrimidine nucleotide-sugar is transported across a membrane. Pyrimidine nucleotide-sugars are pyrimidine nucleotides in glycosidic linkage with a monosaccharide or monosaccharide derivative.
Identifier: GO:0090481
Synonyms: pyrimidine nucleotide-sugar membrane transport
Parent terms: is a nucleotide-sugar transmembrane transport
Child terms with annotated genes: UDP-glucose transmembrane transport (1); UDP-glucuronate transmembrane transport (1); UDP-N-acetylgalactosamine transmembrane transport (1); UDP-xylose transmembrane transport (1); UDP-galactose transmembrane transport (2); UDP-N-acetylglucosamine transmembrane transport (2)
Aspect: biological process
Evidence codes: IEA electronic annotation

Genes annotated directly: involved in, IEA (4):
- slc35a2 (solute carrier family 35 member 2)
- slc35a3a (solute carrier family 35 member A3a)
- slc35a4 (solute carrier family 35 member A4)
- slc35a5 (solute carrier family 35 member A5)

Further genes annotated to more specific terms (3):
slc35b4, slc35b1, slc35d1b
